Organism: Mus musculus
Source: Gene Ontology annotations
Aspect: molecular function
Evidence codes: IDA direct assay; IEA electronic annotation; ISO sequence orthology; ISS sequence or structural similarity

Genes annotated directly (6):
- Smc5 (structural maintenance of chromosomes 5): enables, ISO
- Clspn (claspin): enables, ISO; IEA
- Top6bl (TOP6B like initiator of meiotic double strand breaks): enables, IDA PMID:38966985
- Rad51ap1 (RAD51 associated protein 1): enables, ISS; ISO
- Redic1 (regulator of DNA class I crossover intermediates 1): enables, IDA PMID:37612290
- Smc6 (structural maintenance of chromosomes 6): enables, IEA; ISO

Further genes annotated to more specific terms (36):
Abl1, Blm, Ercc5, Fancm, Gen1, H1f0, Hand2, Hmg20b, Hmga1, Hmga2, Hmgb1, Hmgb3, Hnrnpd, Lin54, Mecp2, Mef2c, Men1, Msh2, Msh6, Neil3, Nr0b1, Pax6, Pot1a, Pot1b, Pou3f4,
Rad18, Rad51b, Rad51c, Rad51d, Recql4, Tcf20, Tipin, Wrn, Xrcc2, Xrcc3, Yy1

GO term: DNA secondary structure binding
Binding to a DNA secondary structure element such as a four-way junction, a bubble, a loop, Y-form DNA, or a double-strand/single-strand junction.
Identifier: GO:0000217
Parent terms: is a DNA binding
Child terms with annotated genes: four-way junction DNA binding (19); Y-form DNA binding (5); bubble DNA binding (7); minor groove of adenine-thymine-rich DNA binding (10); DNA hairpin binding (1); D-loop DNA binding (7)
